# acetylgalactosaminyl-O-glycosyl-glycoprotein beta-1,6-N-acetylglucosaminyltransferase activity (GO:0047225)

Organism: Mus musculus
Source: miEAA, GO Annotations indirect mature

microRNAs (4):
- mmu-miR-665-3p
- mmu-miR-3082-5p
- mmu-miR-3091-5p
- mmu-miR-139-5p
